Organism: Mus musculus
Source: miEAA, miRTarBase mature

microRNAs (5):
- mmu-miR-181a-5p
- mmu-miR-181b-5p
- mmu-miR-181c-5p
- mmu-miR-181d-5p
- mmu-miR-452-3p

microRNA set: Nacc1
